HP_ATROPHIC_GASTRITIS
Homo sapiens, MSigDB 2026.2.Hs, Human Phenotype Ontology

Atrophic gastritis. Atrophic gastritis (AG) is a histopathological entity that is characterized by chronic inflammation of the gastric mucosa with loss of gastric glandular cells and replacement by intestinal-type epithelium, pyloric-type glands, and fibrous tissue. [https://orcid.org/0000-0002-0736-9199, PMID:21483628]

Exact source: HP:0002582

Members (8):
- AIRE (autoimmune regulator)
- CTLA4 (cytotoxic T-lymphocyte associated protein 4)
- TRAF3 (TNF receptor associated factor 3)
- LRBA (LPS responsive beige-like anchor protein)
- CDH1 (cadherin 1)
- DEF6 (DEF6 guanine nucleotide exchange factor)
- IFIH1 (interferon induced with helicase C domain 1)
- NFKB1 (nuclear factor kappa B subunit 1)
